Compound: PD230020
Species: Homo sapiens
Database: Probes & Drugs

Targets (8):
- ALDH1A1 (aldehyde dehydrogenase 1 family member A1): biochemical pActivity 5.5
- GAA (alpha glucosidase): biochemical pActivity 4.5
- GLA (galactosidase alpha): biochemical pActivity 4.45
- HIF1A (hypoxia inducible factor 1 subunit alpha): biochemical pActivity 5.2
- HPGD (15-hydroxyprostaglandin dehydrogenase): biochemical pActivity 5.45
- IMPA1 (inositol monophosphatase 1): biochemical pActivity 5.0
- KDM4E (lysine demethylase 4E): biochemical pActivity 5.35
- M1AAP: biochemical pActivity 4.45
